microRNA set: AC011747.4
Species: Homo sapiens
Database: miEAA, NPInter mature

microRNAs (1):
hsa-miR-106a-3p
